IDI1 (Homo sapiens): relations recorded in curated interaction databases

IDI1 interacts with ACO2 (BioGRID) [PMID 35831314]; APOO (BioGRID) [PMID 32877691]; BAP1 (BioGRID) [PMID 35446349]; BARD1 (BioGRID) [PMID 22990118]; BLMH (BioGRID) [PMID 35271311]; CLPP (BioGRID) [PMID 31056398]; DDRGK1 (BioGRID) [PMID 32807901]; FAS (BioGRID) [PMID 34917906]; FN1 (IntAct/BioGRID) [PMID 19738201]; GATD3 (BioGRID) [PMID 35831314]; HSCB (IntAct/BioGRID) [PMID 28380382]; HSPA5 (BioGRID) [PMID 36042349]; IMMP1L (IntAct/BioGRID) [PMID 31617661]; LRRK2 (IntAct/BioGRID) [PMID 31046837]; MYDGF (BioGRID) [PMID 35831314]; NR2C2 (BioGRID) [PMID 30463901]; NR3C1 (BioGRID) [PMID 31182584]; NSDHL (BioGRID) [PMID 35271311]; PLEKHA4 (BioGRID) [PMID 31091453]; S100A11 (BioGRID) [PMID 35831314]; STYXL1 (BioGRID) [PMID 28675297]; TIPARP (BioGRID) [PMID 35439318]; TRIM28 (BioGRID) [PMID 29955894]; TRIM67 (BioGRID) [PMID 36215168]; TXNIP (BioGRID) [PMID 31669268].
IDI1 interacts with VCP (BioGRID) [PMID 29540532]; VWA8 (IntAct/BioGRID) [PMID 26186194, 28514442, 33961781]; WT1 (IntAct/BioGRID) [PMID 27229929]; ZNF655 (IntAct/BioGRID) [PMID 32296183]; ZRANB1 (BioGRID) [PMID 35944360].